norgestrel
Homo sapiens, DSigDB

Evidence: PubChem bioassay activity

Targets (5):
- AR (androgen receptor): Ratio Potency (uM) 0.00245412 uM; Potency 0.0172 uM; Potency 0.0389 uM; Ratio Potency (uM) 0.28613 uM
- CYP19A1 (cytochrome P450 family 19 subfamily A member 1)
- ESR1 (estrogen receptor 1): Potency 0.3857 uM; Potency 1.9494 uM; Ratio Potency (uM) 2.65055 uM
- NFE2L2 (NFE2 like bZIP transcription factor 2): Ratio Potency (uM) 30.6379 uM; Potency 48.5577 uM
- NR1H4 (nuclear receptor subfamily 1 group H member 4)
